Moorella thermoacetica ATCC 39073: curated Gene Ontology annotations
Source: UniProt-GOA
Evidence codes: EXP inferred from experiment; IDA direct assay; IPI physical interaction; TAS traceable author statement

oxalate catabolic process (biological process, GO:0033611)
- Moth_1592 (Oxalate oxidoreductase subunit alpha): involved in, IDA PMID:20956531
- Moth_1591 (Oxalate oxidoreductase subunit beta): involved in, IDA PMID:20956531
- Moth_1593 (Oxalate oxidoreductase subunit delta): involved in, IDA PMID:20956531

4 iron, 4 sulfur cluster binding (molecular function, GO:0051539)
- Moth_1591: enables, TAS PMID:20956531
- Moth_1593: enables, IDA PMID:20956531

cyanuric acid amidohydrolase activity (molecular function, GO:0018753)
- Moth_2120 (Cyanuric acid amidohydrolase): enables, EXP PMID:28235873; enables, EXP PMID:19767460

fructose 1,6-bisphosphate 1-phosphatase activity (molecular function, GO:0042132)
- fbp (Fructose-1,6-bisphosphate aldolase/phosphatase): enables, EXP PMID:20348906

fructose-bisphosphate aldolase activity (molecular function, GO:0004332)
- fbp: enables, EXP PMID:20348906

oxidoreductase activity, acting on the aldehyde or oxo group of donors, iron-sulfur protein as acceptor (molecular function, GO:0016625)
- Moth_1592: enables, IDA PMID:20956531
- Moth_1591: enables, IDA PMID:20956531
- Moth_1593: enables, IDA PMID:20956531

protein binding (molecular function, GO:0005515)
- Moth_1474 (STAS domain-containing protein): enables, IPI with UniProtKB:Q2RIF6 PMID:22325782

pyruvate synthase activity (molecular function, GO:0019164)
- Moth_0064 (Pyruvate:ferredoxin oxidoreductase): enables, EXP PMID:10878009
